Organism: Danio rerio
Source: FishEnrichr library GO Biological Process GeneRIF Predicted zscore
Set type: genes predicted for the term from their co-expression with genes already linked to it

Genes (61):
tmem41b elovl5 scube1 hcrt egfra pth4 mmachc reep6 bmp7a mtf1 npas4l mthfd1a draxina cxcr2 gbp4 ndr2 slc4a1b pax3b hs2st1a cyp19a1a hsp70.3 LOC100149700 msi2b dnaaf11 sim1a
ifng1r pcdh15a avpr1ab asic1b hsp90aa1.2 spred2b ly86 clcn2b pcdh17 zic3 npas4a aicda med10 twsg1a nphs1 galr2b pnrc2 cyp21a2 cc2d2a abrab kif7 ldb2a fgf1a nr5a1a tgfb1a
tfpi2 asic1a mboat4 fgf23 zbtb33 smad7 mul2 pth1b gcgrb bbs7 lef1

Gene set: cerebellar Purkinje cell differentiation (GO:0021702)
